Organism: Homo sapiens
Source: miEAA, GO Annotations indirect mature

microRNAs (1):
- hsa-miR-26b-5p

microRNA set: regulation of telomere maintenance via telomere lengthening (GO:1904356)
